Organism: Bos taurus
Source: Gene Ontology annotations
Aspect: biological process
Evidence codes: IEA electronic annotation

Genes annotated directly (2):
- ENPP7 (ectonucleotide pyrophosphatase/phosphodiesterase 7): involved in, IEA
- ASAH2 (N-acylsphingosine amidohydrolase 2): involved in, IEA

Further genes annotated to more specific terms (3):
- CD36 (CD36 molecule (CD36 blood group))
- LDLR (low density lipoprotein receptor)
- LIMA1 (LIM domain and actin binding 1)

GO term: lipid digestion
The whole of the physical, chemical, and biochemical processes carried out by living organisms to break down ingested lipids into components that may be easily absorbed and directed into metabolism.
Identifier: GO:0044241
Parent terms: is a digestion
Child terms with annotated genes: intestinal cholesterol absorption (3)
